Relations of Homo sapiens HOXA3 in curated interaction databases, through Pathway Commons

HOXA3 interacts with AAR2 (BioGRID) [PMID 28515276]; ACE2 (BioGRID) [PMID 36584595]; AIMP2 (BioGRID) [PMID 35546148]; ALX4 (IntAct/BioGRID) [PMID 20211142]; ANLN (BioGRID) [PMID 31586073]; ARHGAP24 (BioGRID) [PMID 36168627]; ARPC3 (IntAct/BioGRID) [PMID 25416956, 32296183]; ATF2 (BIND) [PMID 15546613]; AURKB (BioGRID) [PMID 31586073]; BDNF (IntAct) [PMID 32814053]; BMI1 (IntAct) [PMID 34316702]; BRD4 (BioGRID) [PMID 31239290]; BTF3 (BioGRID) [PMID 33644029]; CCND2 (BioGRID) [PMID 27371349]; CDC37 (BioGRID) [PMID 24189400]; CHMP4B (BioGRID) [PMID 31586073]; CHMP4C (BioGRID) [PMID 31586073]; CIT (BioGRID) [PMID 31586073]; CYLD (BioGRID) [PMID 27591049]; DDRGK1 (BioGRID) [PMID 32807901]; DYRK2 (BioGRID) [PMID 19287380]; E2F1 (BIND) [PMID 11799067]; E2F4 (BIND) [PMID 11799067, 15525513, 15782160]; ECT2 (BioGRID) [PMID 31586073]; EIF3F (BioGRID) [PMID 31527668].
HOXA3 interacts with ESR1 (BioGRID) [PMID 31527615]; ESRRB (BioGRID) [PMID 24189400]; FANCD2 (BioGRID) [PMID 31180492]; FLI1 (BIND) [PMID 15735734]; GABRA1 (BioGRID) [PMID 36030824]; GAN (BioGRID) [PMID 26460568]; GATA4 (BioGRID) [PMID 35182466]; GCM1 (BIND) [PMID 15864327]; GRB2 (BioGRID) [PMID 19380743]; GUSB (IntAct/BioGRID) [PMID 28514442, 33961781]; H4C1 (BioGRID) [PMID 30804502]; H4C11 (BioGRID) [PMID 30804502]; H4C12 (BioGRID) [PMID 30804502]; H4C13 (BioGRID) [PMID 30804502]; H4C14 (BioGRID) [PMID 30804502]; H4C15 (BioGRID) [PMID 30804502]; H4C16 (BioGRID) [PMID 30804502]; H4C2 (BioGRID) [PMID 30804502]; H4C3 (BioGRID) [PMID 30804502]; H4C4 (BioGRID) [PMID 30804502]; H4C5 (BioGRID) [PMID 30804502]; H4C6 (BioGRID) [PMID 30804502]; H4C8 (BioGRID) [PMID 30804502]; H4C9 (BioGRID) [PMID 30804502]; HEXIM1 (BioGRID) [PMID 29845934].
HOXA3 interacts with IFI16 (BioGRID) [PMID 31665637]; ITGA4 (BioGRID) [PMID 22623428]; JUN (BIND) [PMID 15546613]; KIF14 (BioGRID) [PMID 31586073]; KIF20A (BioGRID) [PMID 31586073]; KIF23 (BioGRID) [PMID 31586073]; KMT2A (BIND) [PMID 15960974]; LARP7 (BioGRID) [PMID 29845934]; LHPP (BioGRID) [PMID 33948363]; MAP1B (BioGRID) [PMID 35777956]; MAPK14 (BioGRID) [PMID 31980649]; MCM2 (BioGRID) [PMID 25963833]; MCM5 (BioGRID) [PMID 25963833]; MEPCE (BioGRID) [PMID 29845934]; MN1 (BioGRID) [PMID 31839203]; MTF1 (BioGRID) [PMID 28416769]; MYC (BioGRID) [PMID 36424410]; NR3C1 (BioGRID) [PMID 35124280]; PAN2 (BioGRID) [PMID 23398456]; PIH1D1 (BioGRID) [PMID 28515276]; PINK1 (BioGRID) [PMID 31300519]; PML (BioGRID) [PMID 34795231]; POLR2A (BIND) [PMID 15899964]; POT1 (IntAct/BioGRID) [PMID 21044950]; PPT1 (BioGRID) [PMID 26217791].
HOXA3 interacts with PRC1 (BioGRID) [PMID 31586073]; PRKD2 (BioGRID) [PMID 30652415]; PRKN (BioGRID) [PMID 24244333]; PRPF8 (BioGRID) [PMID 28515276]; PSMA3 (BioGRID) [PMID 30009671]; PSMD14 (BioGRID) [PMID 30745168]; PWP1 (IntAct/BioGRID) [PMID 20211142]; RBL2 (BIND) [PMID 15525513]; RCHY1 (BioGRID) [PMID 26496426]; REST (BioGRID) [PMID 27976729]; RIGI (BioGRID) [PMID 32513696]; S100P (BioGRID) [PMID 33961781]; SEC23B (IntAct/BioGRID) [PMID 21516116, 25416956]; SHC1 (BioGRID) [PMID 19380743]; SIM2 (BIND) [PMID 11782478]; SOX10 (HPRD) [PMID 16582099]; SPDL1 (BioGRID) [PMID 30258100]; SPOP (BioGRID) [PMID 32905556]; SRSF10 (BioGRID) [PMID 34316707]; SUZ12 (BIND) [PMID 15225548]; TAF1 (BIND) [PMID 15899964]; TBX5 (BioGRID) [PMID 35182466]; TERF1 (IntAct/BioGRID) [PMID 21044950]; TINF2 (IntAct/BioGRID) [PMID 21044950]; TP53 (BioGRID) [PMID 31152661, 32807901].
HOXA3 interacts with TRIM31 (BioGRID) [PMID 34650049]; TRIM67 (BioGRID) [PMID 36215168]; U2AF2 (BioGRID) [PMID 26641092]; UBASH3B (BioGRID) [PMID 19380743]; UCHL1 (BioGRID) [PMID 32120844]; UFL1 (BioGRID) [PMID 32807901]; WWP1 (BioGRID) [PMID 29635000]; XRCC6 (BioGRID) [PMID 30585729]; YAP1 (BioGRID) [PMID 25796446]; ZBTB18 (BioGRID) [PMID 36414381]; ZDHHC17 (IntAct/BioGRID) [PMID 24705354]; ZNF598 (BioGRID) [PMID 28685749].